Cell type: Central memory T cell, Lymph
Species: Homo sapiens
Database: CellMarker 2.0
Cell Ontology: CL:0000813
Papers: Different human resting memory CD4 + T cell subsets show similar low inducibility of latent HIV-2 proviruses. Science translational medicine 2020 (PMID 31996465)
Tissue: Lymph
Condition: normal

Marker genes (3):
- CCR7 (C-C motif chemokine receptor 7): experiment (PMID 31996465)
- CD27 (CD27 molecule): experiment (PMID 31996465)
- CD45RO: experiment (PMID 31996465)
